Organism: Homo sapiens
Source: Harmonizome dataset GDSC Cell Line Gene Expression Profiles
Set type: cell line
Association: gene-cell line associations by differential expression of gene across cell lines
Measurement: gene expression by microarray

High expression (185):
CYP7B1, CCL22, CD40, PLD1, ZBTB32, COX17, PLA1A, LHCGR, TNFSF14, LTA, UPB1, LILRA4, DPPA4, PILRA, RHOG, NCF2, LORICRIN, IGLV2-14, IL12B, CCR7, ETV6, CCDC28B, UGT2B17, STAG3, TNF,
USP3, CD83, SPAG7, TNFSF9, PTAFR, IL21R, CD80, FFAR2, TNFRSF13B, CD86, FCER2, CCL4, PTK2B, TRAF1, DTNB, UNC119, EBI3, DUSP22, FBXW7, IGL, NBN, SIGLEC5, CD70, DUSP2, EPHB1,
PIP4K2A, MFN1, AKAP13, ADA2, PRKCH, PPEF1, IL16, PLCH2, F13A1, SP140, LYN, AQP9, APOBEC3C, SLC12A3, GPSM3, TTF2, RPGR, RUBCN, SLAMF1, NBEAL2, KCNMB1, XPC, HLA-DPB1, RUNX3, DTX4,
PIK3CD, SNX11, TRIM26, RGS1, SIPA1, PLEK, MAP4K2, BATF, GUCY1B1, ABCB9, SERPINA6, CR2, VAV2, CETP, SELL, DNAH9, ANO3, EPS15, GADD45B, ZMAT3, KLK1, TNIP1, OR2H1, SLC15A3, BMP2K,
TNFRSF8, TNFAIP8, ANXA6, FGD2, APOL3, HCLS1, BCL2A1, FNBP1, POU2F3, DDB2, MCCC1, HLA-DOB, TRAC, ZNF267, TNIK, VOPP1, NFKBIE, DTNA, GPR183, CCR2, MAPKAP1, PARVB, FLOT2, REL, RASSF4,
NFKB1, TP73, CSK, ITGAL, DENND2D, HLA-DQB1, ARID5A, NCALD, CD300A, RNASE6, ARHGAP17, HLA-DRB6, KLHL18, LY75, THOP1, AREG, OXTR, FGR, BTG1, FRMD4A, SPO11, ENTPD1, CCND2, BLNK, MAP4K1,
CD79A, GMIP, HYAL4, ALDH1L1, FCGR2B, STAT5A, AMELX, FAS, GPR171, ARID3A, RAB8B, LAPTM5, ABCA12, CYTH1, UBE2E1, RS1, MS4A1, TNFAIP3, SLCO5A1, COL19A1, NR1H4, IL27RA, TNFSF4, ITGB7, SLC35F5,
P3H2, TMEM131L, LY86, SIX3, UGT2B15, IRF4, TNFRSF17, IQSEC1, BFSP2, SIDT1

Low expression (194):
RNF103, ATP7B, LAMB4, ENAH, PDE3B, TSPAN13, ASB13, ASAP2, DPY19L4, GALNS, NUCB2, PTPRF, PRSS12, TSKU, MAP4K3, FZD4, MAPT, STXBP1, IQCE, CLCN2, ZFYVE9, ST6GALNAC5, F2RL1, RCN2, ARHGAP32,
CASKIN2, ITGB1, BTBD8, PITRM1, SH3BP4, PPP3CA, ACVR1B, ZNF629, AJAP1, MAPRE3, NDRG1, THBS3, REXO2, ACTR10, ULK4, RFK, CTBP2, ARHGEF10, SMAD6, FOXO3, PDGFD, PRKACB, PRDX6, IMPACT, PTN,
APOE, SLC10A1, MOSPD1, PHC2, RHEB, TXNRD3, ANKMY2, PHLPP1, PLD2, NBPF10, PC, BZW2, MED13L, MARCHF1, HEBP1, CH25H, CERS2, PROS1, CTSF, OAT, SNAP25, COL3A1, MTSS1, AGMAT, EVI5,
MAN1A2, NCOA1, LRP1B, HIBADH, DHX40, BBS9, ERBB3, NDFIP1, MUC3B, GNAI1, PHYH, LAPTM4A, HABP2, GAS2L1, LMTK2, MLXIP, VAT1, TLE1, ECM2, REG1B, NXN, GIPC1, CTSL, AHI1, HOMER3,
ZIM2, ITGA2, ARVCF, PRKCZ, PCYOX1, LSP1, IPO7, PHKA1, CCR9, PDP1, HMGA2, NQO2, AGO4, LMAN2L, AFF4, ACVR1, SLC22A7, CHST15, FKBP9, WDR19, DYRK2, SSPN, ARAP3, PRKCI, EPHX1,
ARFRP1, NFIL3, MAPK8IP1, SHC2, GAA, CXCL2, PODXL, MTHFSD, QSOX1, RNF130, MEX3D, LRRC17, ITM2B, RGS20, IQCK, CHST5, DIP2C, ITGB5, NPAS2, IL1RAP, VAMP3, LGALS4, ACP6, APBA2, PPP2CB,
GABARAPL1, ACOX2, SMARCD3, KLK6, TRPV6, FAM8A1, CBFA2T2, CAPN7, TBL1Y, SERPINB6, PLEKHA1, DYNLL1, STAT2, IFT140, ADCY9, PRSS23, STK38, IFT70A, RTN4, APOBEC2, TUT4, HS3ST3A1, TMPRSS2, LIFR, ZNF250,
TBL1X, TAS2R10, TMPRSS11D, PRKAG2, ZFP37, GTF2IRD1, PIAS3, PCSK1N, PACSIN3, TSC22D1, PIN1P1, ZSCAN18, RAB11FIP5, APLP2, ADIPOQ, ANGPT1, RAB27B, SEMA3F, PITX1

Set: CESS
